meiosis I sister chromatid cohesion
Schizosaccharomyces pombe, Gene Ontology annotations

The cell cycle process in which sister chromatids of a replicated chromosome are joined along the entire length of the chromosome during meiosis I.

Identifier: GO:0010789
Synonyms: meiotic sister chromatid cohesion involved in meiosis I
Parent terms: is a meiotic sister chromatid cohesion
Aspect: biological process
Evidence codes: IMP mutant phenotype

Genes annotated directly (2):
- rec11 (meiotic cohesin complex STAG protein Rec11): involved in, IMP PMID:16169489
- rec8 (meiotic cohesin complex kleisin subunit Rec8): involved in, IMP PMID:14532136
